ZNF879 (zinc finger protein 879)
Homo sapiens, ChEA3 tissue library, heart

Content: genes co-expressed with the factor in samples of this tissue

Co-expressed genes (300):
ZNF2, ZFP1, HELQ, ZNF221, ZNF235, ZNF420, MYNN, ZNF45, ZNF846, CHM, RNASEH2B, ZNF461, RPGRIP1, THUMPD2, ZNF570, TRAPPC13, BTBD8, PRIMPOL, EFHB, FAM76B, GLMN, TSLIG2, THYN1, INTS8, FAM114A2,
ZNF285, NEMP2, ZNF34, MPL, LRRC34, ZNF222, CTD-2192J16.17, GTPBP10, KRABD4, ALKBH8, COP1, RP5-874C20.8, HPGDS, STRN3, TTC21A, CEP44, TOR1AIP1, TANK, ZNF223, IFT74, CHURC1, ZNF182, PIWIL4, DNAJC24, ING4,
CDKN2AIP, ZFP69, PAK3, DNAAF11, GDPD1, ZNF343, DENND6A, PEX3, MRPS22, WASHC3, RAD17, HLTF, CTD-2583A14.10, TSNAXIP1, TCEANC, ZCWPW1, LY86, CCDC47, RNFT1, PRRG2, INTS9, MIOS, AC084219.2, NSMCE2, ZNF18,
PPP4R1L, ZNF696, ZNF540, CDC27, DCLRE1C, NEK11, MIER1, CEP19, MAP4K3, ZNF670, RBAK-RBAKDN, TTC12, MTM1, METTL4, COPS2, CBLL1, RBM34, EAF2, ZIM2, ZNF229, RNF25, GPR34, ZNF143, PAPOLG, SPIN2B,
LTN1, ELP3, ZNF569, MLH1, KLHL27, ENOX1, NUDT6, SLC25A32, ZFAND4, TRAPPC8, AIMP1, RAD51C, THSD7B, CYP7B1, UPF2, TDRD3, PLS1, RIOK2, CRYZ, ZNF225, ZNF354C, SLC10A7, CCDC158, IFT54, FAM204A,
ENPP5, FAM149A, ZNF250, KIF25, C1orf54, NT5C3A, PMF1-BGLAP, CCDC62, TUBGCP5, EHF, PFN4, SLC4A1AP, RABEP1, ZNF573, CSDE1, MAGOH, PACRGL, COG2, ASIC4, WDR47, FRRS1, CFAP161, ZNF224, RBBP5, LRIF1,
TPRKB, ELL3, TFB2M, ZNF197, DCAF6, CEP83, ZNF14, NHEJ1, BIVM-ERCC5, TTC13, ZFP91-CNTF, MIER3, INMT-MINDY4, KRABD1, KLHDC1, ZFP82, PPP1R21, FDXACB1, PTCD3, DMC1, PPP1R36, METTL15, NSL1, GDAP1, HBS1L,
ZFP14, ACAD11, RUNDC3B, LYG1, RELCH, RCBTB2, MBIP, MAT2B, PPWD1, ZNF622, ZSCAN20, LHX9, ARPC4-TTLL3, VBP1, RECQL, MBD2, UBR2, NSUN6, WHAMM, FCRL1, CAPN14, RWDD3, B3GALNT2, SHLD1, CHURC1-FNTB,
MCF2, LEMD3, ORC3, AC002985.3, UFSP2, LCA5, TRMT61B, TSKS, AGMO, FAM13C, NFKB1, PUS10, ZNF700, AMN1, IGHV5-51, ETFDH, HEATR5B, SCGB2B2, ZHX1-C8orf76, CATSPER3, WDR49, AQP7P3, ZNF510, IGLV8-61, GABPB1,
TSEN2P1, LARP7, ZNF135, RP1-101G11.2, SLC25A3, NOX3, SKAP1, CDKN3, TYW1, CEP70, DPEP2, IL36R, USP45, CLGN, ARFIP1, AFMID, AC008074.1, C10orf95, PARN, UTP15, CRTAM, DPH5, VWA3A, HCST, SMG8,
TAF2, PSME1, RP11-1012A1.4, CES1P1, IMPACT, ODR4, UCP1, CEACAM21, TDRD7, NPY5R, SNX4, CTD-2027I19.2, PRPF4, RP11-793H13.10, DNAJC17, NPM2, ZNF234, SPAG7, S100A2, LRRC27, PTPN7, RIT1, TXNRD3, SCAPER, STYXL1,
VPS26A, TSPAN1, GTF3C3, POLB, MSL3, NOP10, ALKBH3, FBXL5, RNGTT, HSD17B12, TTC21B, ZNF487, FAM81B, ABHD6, ASB14, EXOC3L4, CNTN2, C8G, ZMYND15, COX7A1, MUSK, ZNF233, HEXIM2, U2AF1L4, RNF141
